TBA (M233)
Homo sapiens, Blood transcription modules (Li and others, 2014)

Genes (15):
ASMTL-AS1, BMP4, BOK, CRYBB3, ELAVL3, FOXN1, GFRA4, HOXB13, HOXD10, JPH2, MAP3K10, PCDHB11, PLA2G2D, PRDM8, RBM12B-AS1
